# autosomal recessive nonsyndromic deafness 2

Organism: Homo sapiens
Source: Alliance of Genome Resources disease annotations
Evidence codes: IAGP association of genotype and phenotype; IEA electronic annotation

An autosomal recessive nonsyndromic deafness that has material basis in mutation in the MYO7A gene on chromosome 11q13.

Associated genes (1):
- MYO7A (myosin VIIA): implicated, IAGP | implicated via orthology, IEA based on Myo7a (Mmu), ck (Dme)

Identifier: DOID:0110477
Synonyms: autosomal recessive deafness 2; AUTOSOMAL RECESSIVE NONSYNDROMIC HEARING LOSS 2; DFNB2; neurosensory nonsyndromic recessive deafness 2; NSRD2
Parent terms: is a autosomal recessive nonsyndromic deafness
